TG(20:0/20:0/20:3n6)
Homo sapiens, Harmonizome dataset HMDB Metabolites of Enzymes

Link: http://www.hmdb.ca/metabolites/HMDB45595
Set type: metabolite
Association: protein-metabolite associations by manual literature curation
Measurement: association by literature curation

Genes (34):
APOA1 APOA4 APOA5 APOB APOC3 APOE CD36 CEL CES1 CETP CPT1A CPT1B CPT2 DGAT1 DGAT2 LIPA LIPC LIPE LIPF LIPG LPL MGLL MOGAT1 MOGAT2 MOGAT3
MTTP P4HB PLB1 PNLIP PNLIPRP1 PNLIPRP2 PNPLA3 PNPLA4 SLC27A1
